Organism: Homo sapiens
Source: Harmonizome dataset DisGeNET Gene-Disease Associations
Set type: disease
Association: gene-disease associations curated from genetic association studies
Measurement: genetic association by data aggregation from genome-wide association and other genetic association studies

Genes (13):
AGER CCL19 CAD ACSS2 CXCR4 CCR7 S100A9 NUDT19 SLCO2A1 CXCL12 NUDT7 MOK HPGD

Gene list: Cranioosteoarthropathy
Link: https://www.disgenet.org/browser/0/1/0/C2678439
